Organism: Xenopus tropicalis
Source: Gene Ontology annotations
Aspect: biological process
Evidence codes: IBA biological aspect of ancestor

Genes annotated directly (3):
- sesn1 (sestrin 1): involved in, IBA
- sesn2 (sestrin 2): involved in, IBA
- sesn3 (sestrin 3): involved in, IBA

GO term: cellular response to L-leucine
Any process that results in a change in state or activity of a cell (in terms of movement, secretion, enzyme production, gene expression, etc.) as a result of a L-leucine stimulus.
Identifier: GO:0071233
Parent terms: is a response to L-leucine; is a cellular response to amino acid stimulus; is a cellular response to nitrogen compound; is a cellular response to oxygen-containing compound
